Relations of Homo sapiens IGHV3-48 in curated interaction databases, through Pathway Commons

IGHV3-48 interacts with MAD2L2 (IntAct) [PMID 29656893].